Organism: Homo sapiens
Source: Enrichr library Jensen COMPARTMENTS
Set type: proteins located in a subcellular compartment
Resource: http://compartments.jensenlab.org/

Genes (18):
BBS4, BBS9, CDK5RAP2, CEP152, CEP85, HOOK3, LCK, NEDD1, NEK1, NIN, PCM1, RAC1, TCP1, TNKS, TNKS2, TUBE1, TUBG1, TUBG2

Set: Pericentriolar material
